GO term: positive regulation of DNA-templated transcription
Species: Candida parapsilosis CDC317
Database: Gene Ontology annotations
Description: Any process that activates or increases the frequency, rate or extent of cellular DNA-templated transcription.
Identifier: GO:0045893
Synonyms: positive regulation of cellular transcription, DNA-dependent; positive regulation of transcription, DNA-dependent; positive regulation of transcription, DNA-templated; up regulation of transcription, DNA-dependent; up-regulation of transcription, DNA-dependent; upregulation of transcription, DNA-dependent
Parent terms: is a regulation of DNA-templated transcription; is a positive regulation of RNA biosynthetic process
Regulates: positively regulates DNA-templated transcription
Child terms with annotated genes: positive regulation of DNA-templated transcription, elongation (2); positive regulation of transcription by RNA polymerase II (17); carbon catabolite activation of transcription (1); positive regulation of termination of DNA-templated transcription (1); positive regulation of DNA-templated transcription initiation (3)
Aspect: biological process
Evidence codes: IEA electronic annotation

Genes annotated directly (1):
- CPAR2_808780 (uncharacterized protein): acts upstream of or within, IEA

Further genes annotated to more specific terms (18):
CAP1, CDC5, CGA1, CPAR2_107170, CPAR2_207040, CPAR2_212030, CPAR2_402830, CPAR2_404840, CPAR2_404980, CPAR2_405120, CPAR2_800270, ESS1, GLC7, HAP31, SKN7, SNF1, SSN3, TFG1
